Gene set: MP_ABNORMAL_RIB_MORPHOLOGY
Species: Mus musculus
Database: MSigDB 2026.2.Mm, Mammalian Phenotype Ontology
Description: any structural anomaly of the bones forming the bony wall of the chest
Exact source: MP:0000150

Members (261):
1700067K01Rik, Acan, Acvr2b, Adamts3, Ano6, Arl4d, Arsb, Ash1l, Atp11a, Atp7a, Atpaf2, Axin1, B9d2, Bmal1, Bmp2, Bmp4, Bmp5, Bmp7, Bmper, Bmpr2, Bpnt2, Brat1, Brca2, Brd2, Brinp3,
Cacna1s, Camsap3, Cbfb, Cbx2, Cbx5, Ccn2, Ccp110, Cdkn1c, Cdx1, Cdx2, Cert1, Chsy1, Chtop, Cir1, Cnot3, Col1a1, Col2a1, Col4a2, Coro1c, Crebbp, Crim1, Cst6, Cxxc5, Cyp26a1, Cyp27b1,
Dbn1, Dcaf15, Deaf1, Derl2, Dlk1, Dll3, Dlx5, Dmrt2, Dppa4, Dscc1, Dusp4, Dvl2, Dym, Efnb1, En1, Enpp1, Evc, Evc2, Eya1, Fancc, Fbn1, Fbn2, Fgf18, Fgf23, Fgf9,
Fgfr1, Fgfr3, Fkbp8, Flnb, Foxc1, Foxc2, Fras1, Fst, Fstl1, Fut8, Fuz, Gdf11, Gja1, Gli2, Gnai3, Gsc, Gt(ROSA)26Sor, H13, Hes7, Hira, Hoxa10, Hoxa11, Hoxa4, Hoxa5, Hoxa6,
Hoxa9, Hoxb6, Hoxb7, Hoxb8, Hoxb9, Hoxc10, Hoxc4, Hoxc8, Hoxc9, Hoxd4, Hoxd8, Hspg2, Idua, Ifitm5, Ift140, Ift27, Ift80, Ihh, Itpk1, Kat2a, Kif7, Kl, Klhl5, Kmt2a, Lamtor4,
Lbr, Lfng, Lmna, Lrp6, Lrrk1, Map3k4, Marveld3, Mbtd1, Mdfi, Meox1, Mesp2, Mir196a-1, Mks1, Mllt3, Morc2a, Msgn1, Mtf2, Mybphl, Myf5, Myf6, Myog, Nabp2, Nacc1, Ndc1, Nfe2,
Nipbl, Nkx3-2, Nog, Npat, Npr2, Nrarp, Nsun2, Ntrk2, Ostm1, Pax1, Pcgf2, Pcgf6, Pcsk5, Pdgfra, Pds5a, Pds5b, Pgap1, Pgap4, Phc2, Phex, Phf19, Phospho1, Pitx2, Pnn, Pnpt1,
Pofut1, Polb, Polr1e, Postn, Ppp5c, Prdm14, Prmt7, Psen1, Psip1, Psph, Ptch1, Pthlh, Ptk7, Rai1, Rarg, Ring1, Ripply2, Ror2, Rpgrip1l, Rpl38, Rps7, Rundc1, Runx2, Ryr1, Sc5d,
Schip1, Scmh1, Scube3, Sema3a, Setd1a, Setd5, Sf3b4, Sh3pxd2a, Shh, Sik3, Six1, Slc29a1, Slc35a3, Smad3, Smarcad1, Smg9, Smpd3, Sox11, Sox5, Sp7, Spns2, Ssbp3, St18, Stac3, T,
Tasp1, Tbx18, Tbx6, Tcf15, Tcof1, Tent5a, Tert, Tfap2a, Tgfb2, Tgfbr3, Tmem107, Traf4, Trps1, Ttc21b, Tulp3, Tulp4, Twist1, Uchl4, Uncx, Vangl2, Vrtn, Wbp11, Wdr19, Wdr35, Wfikkn1,
Wnt3a, Wnt5a, Wnt7a, Xylt1, Zbtb16, Zc3hc1, Zeb1, Zfp950, Zic3, Zmpste24, Zmynd11
